GO term: endocardium development
Species: Mus musculus
Database: Gene Ontology annotations
Description: The process whose specific outcome is the progression of the endocardium over time, from its formation to the mature structure. The endocardium is an anatomical structure comprised of an endothelium and an extracellular matrix that forms the innermost layer of tissue of the heart, and lines the heart chambers.
Identifier: GO:0003157
Parent terms: is a animal gross anatomical part developmental process; part of heart development
Child terms with annotated genes: endocardium morphogenesis (7); endocardial cell differentiation (6)
Aspect: biological process
Evidence codes: IEA electronic annotation; IGI genetic interaction; IMP mutant phenotype

Genes annotated directly (5):
- Rbpj (recombination signal binding protein for immunoglobulin kappa J region): involved in, IMP PMID:17336907
- Kdr (kinase insert domain protein receptor): involved in, IMP PMID:7596435
- Stk3 (serine/threonine kinase 3): acts upstream of or within, IGI with Stk4 (results in development of heart) PMID:19786569 | involved in, IEA
- Notch1 (notch 1): involved in, IMP PMID:17336907
- Stk4 (serine/threonine kinase 4): acts upstream of or within, IGI with Stk3 (results in development of heart) PMID:19786569 | involved in, IEA

Further genes annotated to more specific terms (8):
Acvr1, Sox18, Angpt1, Nrg1, Prox1, Ovol2, Sox17, Smad4
